Organism: Mus musculus
Source: RegNetwork

Targets (97):
Tcf7l1, Ftsj3, Gar1, Actr5, Emg1, Fbl, Kcnma1, Yy1, Mis18bp1, Nop58, Sf3a3, Ctr9, Taf4, Dmap1, Eif4a3, Rrp15, Nop56, C1qbp, Ighmbp2, Uchl5, Cenpi, Mga, Ebna1bp2, Nanog, Mybbp1a,
Helq, Rpgrip1l, Brix1, Taf1, Cenpu, Wdr74, Sox2, Tcf7, E2f6, Apex1, Tfcp2l1, Polr1c, Cenph, Meaf6, Nup37, Rbbp5, Kars1, Prpf31, Cct3, Aimp2, Ctnnb1, Nfrkb, Taf7, Ino80, Cenpo,
Knl1, Max, Actr8, Srm, Taf9, Hspd1, Lef1, Nop2, Wdr12, Morf4l1, Actl6a, Chd8, Taf6, Nudc, Mcrs1, Cenpn, Cenpp, Npm1, Nat10, Rnf2, Ddx18, Rsf1, Cenpk, Prmt5, Ilf2,
Senp3, Cenpa, Rbbp4, Kat8, Cct5, Ing3, Impdh2, Yeats4, Wdr1, Nhp2, Eif3g, Rars1, Rbbp7, Cct7, Pelp1, Polr2e, Ruvbl2, Dkc1, Tcf7l2, Pa2g4, Itgb3bp, Cct2

Regulator: Ruvbl1 (RuvB-like AAA ATPase 1)
